# male reproductive system

Organism: Mus musculus
Source: Alliance of Genome Resources curated wild-type expression
Aspect: anatomical structure
Further genes annotated only to more specific terms: 6485

Genes expressed here (529):
- 4930422N03Rik: (TS21, RNA in situ); (TS20, RNA in situ); 2 more
- 4933409K07Rik (RIKEN cDNA 4933409K07 gene): (TS21, RNA in situ)
- 5830407P18Rik (RIKEN cDNA 5830407P18 gene): (TS20, RNA in situ); (TS28, RNA in situ)
- 8030497I03Rik: (TS20, RNA in situ)
- Aadac: (TS21, RNA in situ)
- Aard: (TS21, RNA in situ)
- Acaa1b: (TS21, RNA in situ)
- Ace2: (TS21, RNA in situ)
- Ackr3: (TS21, RNA in situ)
- Acox3: (TS20, RNA in situ)
- Acss1: (TS20, RNA in situ)
- Acta2: (TS25, RNA in situ)
- Actg2: (TS25, RNA in situ)
- Adam12: (TS21, RNA in situ)
- Adam19: (TS21, RNA in situ); (TS20, RNA in situ)
- Adam24 (ADAM metallopeptidase domain 24): (TS20, RNA in situ)
- Adamts5: (TS20, RNA in situ)
- Adgre1: (TS25, RNA in situ)
- Aff3: (TS21, RNA in situ)
- Akr1c12: (TS20, RNA in situ)
- Alas1 (aminolevulinic acid synthase 1): (TS21, RNA in situ)
- Aldh1a2: (TS21, RNA in situ)
- Amhr2: (TS27, knock-in reporter) PMID:18213646; (TS26, knock-in reporter) PMID:18213646
- Ankrd22: (TS23, RNA in situ)
- Ano1: (TS20, RNA in situ); (TS23, RNA in situ); 1 more
- Apcdd1: (TS21, RNA in situ); (TS21, RNA in situ) PMID:15465500
- Aplp1: (TS23, RNA in situ) PMID:21267068
- Ar: (TS26, immunohistochemistry) PMID:11735006; (TS26, RT-PCR) PMID:10432234; 1 more
- Arid3a (AT-rich interaction domain 3A): (TS28, RNA in situ); (TS20, RNA in situ)
- Arl1: (TS20, RNA in situ)
- Arpc1b: (TS21, RNA in situ)
- Art5: (TS23, RNA in situ) PMID:21267068
- Ascl1: (TS21, RNA in situ)
- Aspn (asporin): (TS20, RNA in situ)
- Atf7ip2: (TS21, RNA in situ)
- Atp1b1: (TS23, RNA in situ)
- Atp5mc1: (TS21, RNA in situ)
- Atp6v1b1: (TS23, RNA in situ) PMID:21267068
- Axin2: (TS22, RNA in situ); (TS25, RNA in situ); 1 more
- B230117O15Rik: (TS20, RNA in situ)
- Bacc1: (TS21, RNA in situ)
- Baz2a: (TS25, RNA in situ)
- Bgn (biglycan): (TS20, RNA in situ)
- Bmi1: (TS25, RNA in situ)
- Bmp2: (TS25, RNA in situ)
- Bmp4: (TS22, RNA in situ) PMID:7589793
- Bmp7: (TS25, RNA in situ) PMID:19159697; (TS25, knock-in reporter) PMID:19159697; 1 more
- Bmpr1a: (TS21, RNA in situ) PMID:12783783
- Bmpr2: (TS21, RNA in situ) PMID:12783783
- C1qa: (TS20, RNA in situ)
- C1qbp: (TS20, RNA in situ)
- C1qtnf2 (C1q and tumor necrosis factor related protein 2): (TS20, RNA in situ)
- C4b: (TS21, RNA in situ)
- Canx: (TS21, RNA in situ)
- Caprin1: (TS20, RNA in situ)
- Carhsp1: (TS20, RNA in situ)
- Casq2: (TS21, RNA in situ)
- Cbln4: (TS20, RNA in situ)
- Ccdc182: (TS20, RNA in situ)
- Ccdc91: (TS20, RNA in situ)
- Ccne2: (TS21, RNA in situ)
- Cd24a: (TS25, RNA in situ); (TS21, RNA in situ); 1 more
- Cd2ap: (TS21, RNA in situ)
- Cd34: (TS20, RNA in situ); (TS21, RNA in situ); 1 more
- Cd44: (TS25, RNA in situ)
- Cd99l2: (TS21, RNA in situ)
- Cdh1: (TS25, RNA in situ); (TS28, RNA in situ)
- Cdh11: (TS21, RNA in situ)
- Cdh16: (TS26, RNA in situ) PMID:10473139; (TS25, RNA in situ) PMID:10473139
- Cdh17: (TS23, RNA in situ)
- Cdh4: (TS20, RNA in situ); (TS23, RNA in situ)
- Cdkn1a: (TS21, RNA in situ)
- Cebpa: (TS23, RNA in situ)
- Cebpb: (TS21, immunohistochemistry) PMID:20962249
- Cenph: (TS28, RT-PCR) PMID:10488063
- Cep83: (TS21, RNA in situ)
- Cldn5: (TS21, RNA in situ)
- Clp1 (CLP1, cleavage and polyadenylation factor I subunit): (TS20, RNA in situ)
- Cltrn: (TS21, RNA in situ)
- Cnbp: (TS20, RNA in situ)
- Col13a1 (collagen, type XIII, alpha 1): (TS20, RNA in situ)
- Col14a1: (TS20, RNA in situ)
- Col16a1: (TS20, RNA in situ)
- Col17a1: (TS21, RNA in situ)
- Col18a1: (TS20, RNA in situ)
- Col23a1: (TS21, RNA in situ)
- Col3a1: (TS21, RNA in situ)
- Col4a2: (TS20, RNA in situ)
- Col4a5: (TS20, RNA in situ)
- Col5a2: (TS20, RNA in situ)
- Col6a1: (TS20, RNA in situ)
- Col6a3: (TS20, RNA in situ)
- Col8a2: (TS21, RNA in situ)
- Col9a1: (TS20, RNA in situ); (TS21, RNA in situ)
- Cpb2: (TS20, RNA in situ)
- Cpeb1: (TS21, RNA in situ)
- Cpm (carboxypeptidase M): (TS21, RNA in situ)
- Crabp1: (TS25, RNA in situ)
- Crip2: (TS23, RNA in situ)
- Csrp1: (TS21, RNA in situ)
- Cthrc1: (TS20, RNA in situ)
- Ctnna1: (TS28, immunohistochemistry) PMID:8821035
- Ctnnb1: (TS28, immunohistochemistry) PMID:8821035
- Cxcl14: (TS21, RNA in situ)
- Cxxc4: (TS21, RNA in situ)
- Cyp17a1: (TS21, RNA in situ)
- Cyp51: (TS20, RNA in situ)
- D930002L09Rik: (TS21, RNA in situ)
- Dag1: (TS20, RNA in situ)
- Dcn: (TS20, RNA in situ)
- Ddr2: (TS21, RNA in situ); (TS25, RNA in situ)
- Ddt: (TS21, RNA in situ)
- Ddx21: (TS20, RNA in situ)
- Ddx47: (TS20, RNA in situ)
- Defb19 (defensin beta 19): (TS24, RNA in situ) PMID:12128228
- Dhh: (TS21, RNA in situ)
- Dkk1: (TS21, RNA in situ)
- Dlx1: (TS21, RNA in situ)
- Dlx5: (TS21, RNA in situ)
- Dlx6os1: (TS21, RNA in situ)
- Dlx6os3: (TS21, RNA in situ)
- Dmrtc1c1: (TS23, RNA in situ); (TS20, RNA in situ); 2 more
- Dmrtc1c2: (TS21, RNA in situ); (TS22, RNA in situ); 2 more
- Dnajc15 (DnaJ heat shock protein family (Hsp40) member C15): (TS21, RNA in situ)
- Dnm3os: (TS21, RNA in situ)
- Dnmt1: (TS26, RNA in situ); (TS23, RNA in situ); 5 more
- Dnmt3a: (TS25, RNA in situ); (TS26, RNA in situ); 4 more
- Dnmt3b: (TS22, RNA in situ); (TS26, RNA in situ); 4 more
- Dppa5a: (TS21, RNA in situ)
- Dsc3: (TS21, RNA in situ)
- Dsg2: (TS23, RNA in situ)
- Dzip1: (TS21, RNA in situ)
- Eaf2: (TS25, RNA in situ); (TS23, RNA in situ) PMID:14517999
- Ebf3: (TS25, RNA in situ)
- Edar: (TS25, RNA in situ); (TS26, RNA in situ)
- Edf1: (TS21, RNA in situ)
- Efna1: (TS21, RNA in situ)
- Efr3a: (TS21, RNA in situ)
- Egf: (TS22, RT-PCR) PMID:8593821; (TS24, RT-PCR) PMID:8593821; 1 more
- Egfl6: (TS21, RNA in situ)
- Egr1: (TS21, RNA in situ)
- Eif2b1: (TS23, RNA in situ) PMID:21267068
- Elavl1 (ELAV like RNA binding protein 1): (TS21, RNA in situ); (TS20, RNA in situ)
- Elf3: (TS25, RNA in situ); (TS23, RNA in situ)
- Elob: (TS21, RNA in situ)
- Elovl6 (ELOVL fatty acid elongase 6): (TS20, RNA in situ)
- Emilin1: (TS21, RNA in situ)
- Enc1: (TS21, RNA in situ)
- Enpep: (TS21, RNA in situ) PMID:19334288; (TS21, RNA in situ)
- Entpd5: (TS21, RNA in situ)
- Epha4: (TS21, RNA in situ)
- Erbb2 (erb-b2 receptor tyrosine kinase 2): (TS22, immunohistochemistry) PMID:10545246; (TS21, immunohistochemistry) PMID:10545246
- Esr1: (TS22, RNA in situ) PMID:10330493
- Esr2: (TS24, RNA in situ) PMID:10330493
- Esrrg: (TS25, RNA in situ); (TS23, RNA in situ)
- Ets1: (TS25, RNA in situ)
- Etv1 (ets variant 1): (TS25, RNA in situ)
- Etv4 (ets variant 4): (TS23, RNA in situ)
- Exo1: (TS21, RNA in situ)
- Fam53a: (TS20, RNA in situ)
- Fbn1: (TS21, RNA in situ)
- Fbn2: (TS20, RNA in situ)
- Fbp1: (TS21, RNA in situ)
- Fbxo30 (F-box protein 30): (TS20, RNA in situ)
- Fgf10 (fibroblast growth factor 10): (TS23, RNA in situ); (TS25, RNA in situ)
- Fgf15: (TS23, RNA in situ); (TS20, RNA in situ)
- Fgf7: (TS24, RNA in situ) PMID:7655084
- Fgf9: (TS25, RNA in situ)
- Fgfr2: (TS24, RNA in situ) PMID:7655084
- Fmr1nb: (TS21, RNA in situ)
- Foxa1: (TS20, RNA in situ); (TS28, immunohistochemistry) PMID:15567715
- Foxp2: (TS21, RNA in situ)
- Frzb: (TS25, RNA in situ); (TS21, RNA in situ)
- Fst: (TS21, RNA in situ)
- Fus: (TS20, RNA in situ)
- Fyttd1: (TS20, RNA in situ)
- Fzd7: (TS25, RNA in situ)
- Gap43: (TS21, RNA in situ)
- Gas6: (TS20, RNA in situ)
- Gata2: (TS25, RNA in situ); (TS23, RNA in situ)
- Gata3: (TS23, RNA in situ)
- Gata4: (TS21, immunohistochemistry) PMID:20962249
- Gfra1 (glial cell line derived neurotrophic factor family receptor alpha 1): (TS21, RNA in situ)
- Gh: (TS24, western) PMID:8756530; (TS22, western) PMID:8756530; 1 more
- Gja1: (TS23, RNA in situ); (TS21, RNA in situ)
- Gjb2: (TS21, RNA in situ)
- Gnb4: (TS21, RNA in situ)
- Gng2: (TS21, RNA in situ)
- Golm2: (TS21, RNA in situ)
- Gpd1: (TS21, RNA in situ)
- Gpr183: (TS21, RNA in situ)
- Grhl1: (TS21, RNA in situ)
- Grhl2: (TS25, RNA in situ)
- Gria4 (glutamate receptor, ionotropic, AMPA4 (alpha 4)): (TS21, RNA in situ)
- Grid2: (TS21, RNA in situ)
- Gsdmc: (TS28, RNA in situ)
- Gsdmc4: (TS21, RNA in situ)
- Gtf2f1: (TS20, RNA in situ)
- Gtf2f2: (TS20, RNA in situ)
- Gtf2ird1: (TS21, immunohistochemistry) PMID:12971990; (TS20, immunohistochemistry) PMID:12971990; 1 more
- Gulp1: (TS21, RNA in situ)
- Hapln1: (TS21, RNA in situ)
- Hbb-bh1: (TS21, RNA in situ)
- Hbb-y: (TS21, RNA in situ)
- Hbp1: (TS21, RT-PCR) PMID:15162515
- Hdlbp (high density lipoprotein (HDL) binding protein): (TS21, RNA in situ)
- Hmgcs2: (TS21, RNA in situ); (TS20, RNA in situ); 1 more
- Hoxa10: (TS20, RNA in situ)
- Hoxa13: (TS23, knock-in reporter) PMID:12783783
- Hoxb13: (TS23, RNA in situ)
- Hoxb8: (TS20, RNA in situ) PMID:8096483; (TS23, RNA in situ)
- Hs3st3b1 (heparan sulfate (glucosamine) 3-O-sulfotransferase 3B1): (TS21, RNA in situ)
- Htra1 (HtrA serine peptidase 1): (TS21, RNA in situ)
- Id1: (TS21, RNA in situ)
- Ide: (TS21, RNA in situ)
- Igdcc3: (TS21, RNA in situ)
- Igf1: (TS21, RNA in situ)
- Igfbp2: (TS21, RNA in situ)
- Igfbp7: (TS21, RNA in situ)
- Ilf3: (TS25, RNA in situ)
- Ints10: (TS20, RNA in situ)
- Iqgap2: (TS21, RNA in situ)
- Irs4: (TS21, RNA in situ)
- Isl1: (TS23, RNA in situ)
- Islr2: (TS21, RNA in situ)
- Itga3: (TS25, RNA in situ)
- Itga4: (TS21, RNA in situ); (TS25, RNA in situ)
- Itga6: (TS25, RNA in situ)
- Itga9: (TS21, RNA in situ)
- Itgb7: (TS20, RNA in situ)
- Itgb8: (TS21, RNA in situ)
- Itih5: (TS21, RNA in situ)
- Jag1: (TS20, RNA in situ); (TS25, RNA in situ)
- Jup: (TS28, immunohistochemistry) PMID:8821035
- Kcnab1: (TS21, RNA in situ)
- Kcnj8: (TS21, RNA in situ)
- Kdm1a: (TS27, RNA in situ); (TS23, RNA in situ); 5 more
- Kdr: (TS25, RNA in situ)
- Kif5c: (TS21, RNA in situ)
- Kit: (TS25, RNA in situ)
- Kitl: (TS21, RNA in situ)
- Klhl4: (TS21, RNA in situ)
- Kpna2: (TS23, RNA in situ) PMID:17452023; (TS28, RNA in situ) PMID:17452023; 2 more
- Kremen1: (TS25, RNA in situ)
- Krt14: (TS25, RNA in situ)
- Krt15: (TS21, RNA in situ)
- Krt20: (TS25, RNA in situ)
- Krt5: (TS21, RNA in situ)
- Krt6a: (TS21, RNA in situ)
- Krt7: (TS25, RNA in situ)
- Lama1: (TS20, RNA in situ)
- Lamb1: (TS20, RNA in situ)
- Lasp1: (TS28, northern) PMID:9511759
- Lcor: (TS23, RNA in situ)
- Lef1: (TS25, RNA in situ); (TS28, RNA in situ); 1 more
- Lgals1: (TS21, RNA in situ)
- Lgr5: (TS21, RNA in situ)
- Lhfpl3: (TS21, RNA in situ)
- Lhx1: (TS21, RNA in situ); (TS23, knock-in reporter) PMID:14695376; 3 more
- Lhx1os: (TS20, RNA in situ)
- Lhx4: (TS23, RNA in situ)
- Limd2: (TS20, RNA in situ)
- Lims1: (TS20, RNA in situ)
- Lix1l: (TS21, RNA in situ)
- Lmcd1: (TS21, RNA in situ)
- Loxl1 (lysyl oxidase-like 1): (TS20, RNA in situ)
- Lrp5: (TS25, RNA in situ); (TS28, RNA in situ)
- Lrrc34: (TS22, RNA in situ); (TS23, RNA in situ)
- Lrrc40: (TS20, RNA in situ)
- Lrrn4: (TS21, RNA in situ)
- Ltbp1: (TS28, RNA in situ); (TS20, RNA in situ); 2 more
- Ly86: (TS21, RNA in situ)
- Macrod2: (TS21, RNA in situ)
- Maf: (TS21, RNA in situ)
- Mak16: (TS20, RNA in situ)
- Man1a2: (TS21, RNA in situ)
- Map1b: (TS21, RNA in situ)
- Mbd2: (TS24, RNA in situ); (TS23, RNA in situ); 3 more
- Mbtps1: (TS21, RNA in situ)
- Me1: (TS21, RNA in situ)
- Meg3 (maternally expressed 3): (TS20, RNA in situ); (TS21, RNA in situ)
- Meiob: (TS21, RNA in situ)
- Meis1: (TS20, RNA in situ); (TS23, RNA in situ)
- Mfap1b: (TS20, RNA in situ)
- Mfap2: (TS20, RNA in situ)
- Mfap4: (TS21, RNA in situ); (TS20, RNA in situ)
- Mfap5: (TS20, RNA in situ); (TS21, RNA in situ)
- Mif (macrophage migration inhibitory factor (glycosylation-inhibiting factor)): (TS25, RNA in situ)
- Mmrn1: (TS21, RNA in situ)
- Mrps17: (TS23, RNA in situ)
- Mrps23: (TS21, RNA in situ)
- Msx1: (TS21, RNA in situ); (TS25, RNA in situ)
- Msx2: (TS21, RNA in situ)
- Mtap (methylthioadenosine phosphorylase): (TS20, RNA in situ)
- Mtch2: (TS20, RNA in situ)
- Muc15: (TS23, RNA in situ)
- Mup11: (TS21, RNA in situ)
- Mybpc1: (TS21, RNA in situ)
- Myh11: (TS28, RNA in situ); (TS20, RNA in situ)
- Myl9: (TS21, RNA in situ); (TS23, RNA in situ)
- Mynn: (TS21, RNA in situ)
- Myo10: (TS20, RNA in situ)
- Myo15b: (TS21, RNA in situ)
- Nabp1: (TS21, RNA in situ)
- Nampt: (TS20, RNA in situ)
- Ncbp2: (TS20, RNA in situ)
- Nckap1l: (TS20, RNA in situ)
- Ndrg2: (TS23, RNA in situ)
- Ndufa11: (TS21, RNA in situ)
- Nebl: (TS21, RNA in situ)
- Nfat5: (TS21, RNA in situ)
- Nfia: (TS21, RNA in situ)
- Nfib: (TS23, RNA in situ)
- Nfs1: (TS20, RNA in situ)
- Niban1 (niban apoptosis regulator 1): (TS21, RNA in situ)
- Nid2: (TS20, RNA in situ)
- Nkx3-1: (TS26, RNA in situ); (TS25, RNA in situ); 2 more
- Nphp1 (nephronophthisis 1 (juvenile) homolog (human)): (TS21, RNA in situ)
- Npnt: (TS20, RNA in situ)
- Npy: (TS20, RNA in situ); (TS21, RNA in situ)
- Nr2f1 (nuclear receptor subfamily 2, group F, member 1): (TS22, RNA in situ) PMID:7708064
- Nr2f1os: (TS21, RNA in situ)
- Nr2f2: (TS22, RNA in situ) PMID:7708064; (TS21, RNA in situ); 1 more
- Nr3c1: (TS23, RNA in situ)
- Nrg1 (neuregulin 1): (TS21, immunohistochemistry) PMID:10545246; (TS22, immunohistochemistry) PMID:10545246
- Nsun7: (TS23, RNA in situ) PMID:21267068
- Ntrk3: (TS21, RNA in situ)
- Nuf2: (TS20, RNA in situ)
- Nusap1: (TS20, RNA in situ)
- Nutf2: (TS23, RNA in situ) PMID:21267068
- Ofd1 (OFD1, centriole and centriolar satellite protein): (TS21, RNA in situ)
- Olfml3: (TS21, RNA in situ)
- P4ha1: (TS20, RNA in situ)
- Paics: (TS20, RNA in situ)
- Paox: (TS28, RT-PCR) PMID:12660232
- Papss2: (TS20, RNA in situ)
- Pax9: (TS23, RNA in situ)
- Pbx2: (TS21, RNA in situ)
- Pcdh19: (TS20, RNA in situ)
- Pcnt: (TS20, RNA in situ)
- Pcyox1: (TS20, RNA in situ)
- Pdgfa: (TS21, RNA in situ)
- Pdgfra: (TS21, RNA in situ)
- Pdgfrb: (TS25, RNA in situ)
- Pecam1: (TS21, immunohistochemistry) PMID:12810604
- Pelo: (TS25, RNA in situ)
- Pepd (peptidase D): (TS20, RNA in situ)
- Pgam1: (TS20, RNA in situ)
- Phc1: (TS20, RNA in situ)
- Phlda2: (TS21, RNA in situ)
- Pid1: (TS21, RNA in situ)
- Pin1: (TS21, immunohistochemistry) PMID:12810604
- Pitx2: (TS23, RNA in situ)
- Pja1: (TS20, RNA in situ)
- Plekhh1: (TS23, RNA in situ)
- Plppr4: (TS21, RNA in situ)
- Pmaip1: (TS21, RNA in situ)
- Pmpca: (TS20, RNA in situ)
- Pnma8a: (TS21, RNA in situ)
- Podxl2: (TS21, RNA in situ)
- Poldip2: (TS20, RNA in situ)
- Ppp1r3c: (TS21, RNA in situ)
- Prc1: (TS20, RNA in situ)
- Prdm1: (TS21, RNA in situ)
- Prickle2: (TS21, RNA in situ)
- Prnp: (TS28, RNA in situ)
- Prpf19 (pre-mRNA processing factor 19): (TS20, RNA in situ)
- Prss23: (TS21, RNA in situ)
- Psd2: (TS21, RNA in situ); (TS20, RNA in situ)
- Psmc2: (TS20, RNA in situ)
- Pspc1: (TS20, RNA in situ)
- Ptk2 (PTK2 protein tyrosine kinase 2): (TS25, RNA in situ)
- Ptn: (TS20, RNA in situ)
- Ptp4a2: (TS20, RNA in situ)
- Ptprz1: (TS20, RNA in situ)
- Rac1: (TS25, RNA in situ)
- Rad23b: (TS20, RNA in situ)
- Rarg: (TS23, RNA in situ)
- Rbms2: (TS20, RNA in situ)
- Rbp1: (TS21, RNA in situ)
- Reck: (TS21, RNA in situ)
- Rel: (TS21, RNA in situ)
- Reln: (TS20, RNA in situ)
- Rgs5: (TS25, RNA in situ)
- Rhoa: (TS20, RNA in situ)
- Rhox9: (TS21, RNA in situ) PMID:10864470
- Rif1: (TS20, RNA in situ)
- Riok2: (TS20, RNA in situ)
- Rnf187: (TS25, RNA in situ)
- Ror1: (TS25, RNA in situ)
- Ror2: (TS25, RNA in situ)
- Rps9: (TS20, RNA in situ)
- Rspo1: (TS25, RNA in situ); (TS21, RNA in situ); 1 more
- Rspo3: (TS25, RNA in situ); (TS28, RNA in situ)
- Rspo4: (TS28, RNA in situ); (TS25, RNA in situ)
- Rtn2: (TS23, RNA in situ)
- Rtn4: (TS23, RNA in situ)
- Rufy3: (TS21, RNA in situ)
- S1pr3: (TS21, RNA in situ)
- Sae1: (TS20, RNA in situ)
- Satb1: (TS23, RNA in situ)
- Sbspon: (TS21, RNA in situ)
- Scmh1: (TS25, RNA in situ)
- Scnn1b: (TS21, RNA in situ)
- Sel1l: (TS21, RNA in situ)
- Sema5a: (TS21, RNA in situ)
- Sepsecs: (TS23, RNA in situ) PMID:21267068
- Sgcb: (TS20, RNA in situ)
- Sh3bgrl: (TS20, RNA in situ)
- Shh: (TS22, RNA in situ) PMID:7589793
- Shox2: (TS21, RNA in situ)
- Sigirr: (TS23, RNA in situ)
- Six6: (TS23, RNA in situ)
- Ska1: (TS21, RNA in situ)
- Slc14a1: (TS23, RNA in situ)
- Slc18a1: (TS21, RNA in situ)
- Slc25a13: (TS20, RNA in situ)
- Slc27a2: (TS21, RNA in situ)
- Slc2a3: (TS21, RNA in situ)
- Slc3a1: (TS21, RNA in situ)
- Slc6a20b: (TS21, RNA in situ)
- Slc9a2: (TS21, RNA in situ)
- Slco4c1: (TS21, RNA in situ)
- Smad6: (TS21, RNA in situ) PMID:11231077
- Smad7: (TS21, RNA in situ) PMID:11231077
- Smarca5: (TS21, RNA in situ)
- Smarcd1: (TS20, RNA in situ)
- Smchd1: (TS20, RNA in situ)
- Smoc2 (SPARC related modular calcium binding 2): (TS21, RNA in situ)
- Smu1: (TS20, RNA in situ)
- Snai1: (TS25, RNA in situ)
- Snai2: (TS25, RNA in situ)
- Snai3 (snail family zinc finger 3): (TS25, RNA in situ)
- Snrnp70: (TS20, RNA in situ)
- Sostdc1: (TS21, RNA in situ)
- Sox10: (TS25, RNA in situ)
- Sox17: (TS21, RNA in situ)
- Sox9: (TS21, RNA in situ) PMID:8787755; (TS21, RT-PCR) PMID:15162515
- Sp7: (TS26, knock-in reporter) PMID:30061417; (TS25, knock-in reporter) PMID:30061417; 1 more
- Sparc: (TS20, RNA in situ)
- Spdya: (TS20, RNA in situ); (TS22, RNA in situ); 2 more
- Spint2: (TS20, RNA in situ)
- Sprr1a: (TS25, RNA in situ); (TS28, RNA in situ)
- Spry2: (TS21, RNA in situ)
- Sqstm1: (TS23, RNA in situ)
- Srd5a2 (steroid 5 alpha-reductase 2): (TS25, RNA in situ); (TS28, RNA in situ)
- Srrd: (TS20, RNA in situ)
- Srrm1: (TS20, RNA in situ)
- Sry (sex determining region of Chr Y): (TS21, RT-PCR) PMID:7670499
- Ssr1: (TS20, RNA in situ)
- Stc1 (stanniocalcin 1): (TS21, RNA in situ)
- Stox2: (TS21, RNA in situ)
- Svopl: (TS20, RNA in situ)
- Sycp1: (TS21, RNA in situ)
- Sycp3: (TS21, RT-PCR) PMID:15162515
- Syn2: (TS21, RNA in situ)
- Synpo: (TS21, RNA in situ)
- Syt13: (TS21, RNA in situ)
- Tagln: (TS21, RNA in situ)
- Tbx2: (TS21, RNA in situ) PMID:22223620; (TS21, RNA in situ)
- Tbx3: (TS21, RNA in situ) PMID:22223620
- Tcf7: (TS23, RNA in situ)
- Tcn2: (TS21, RNA in situ)
- Tdrd5: (TS28, RNA in situ)
- Tdrkh: (TS21, RNA in situ)
- Tdrp: (TS21, RNA in situ); (TS20, RNA in situ); 1 more
- Terb1: (TS21, RNA in situ)
- Tes: (TS28, RT-PCR) PMID:23996638
- Tfap2b: (TS21, RNA in situ)
- Tfap2c: (TS21, RNA in situ)
- Tfdp1: (TS20, RNA in situ)
- Tgfb1i1: (TS21, RNA in situ)
- Tgfb2: (TS20, RNA in situ)
- Tgfbi: (TS20, RNA in situ); (TS21, RNA in situ)
- Tgfbr1: (TS21, RNA in situ)
- Tgm5: (TS21, RNA in situ)
- Thbd: (TS21, RNA in situ)
- Tjp2: (TS27, RNA in situ)
- Tle4: (TS21, RNA in situ)
- Tmcc3: (TS21, RNA in situ)
- Tmem100: (TS21, RNA in situ); (TS23, RNA in situ); 1 more
- Tmem147: (TS21, RNA in situ)
- Tmem255a: (TS21, RNA in situ)
- Tmem45a: (TS21, RNA in situ)
- Tmprss2: (TS25, RT-PCR) PMID:16428450; (TS26, RT-PCR) PMID:16428450; 1 more
- Trim35: (TS21, RNA in situ)
- Trim47: (TS21, RNA in situ)
- Trpc2: (TS20, RNA in situ)
- Trpm1: (TS21, RNA in situ)
- Tshz3: (TS21, RNA in situ)
- Tspan12: (TS23, RNA in situ)
- Tspyl2: (TS23, immunohistochemistry) PMID:12619135
- Tubb5: (TS20, RNA in situ)
- Twist2: (TS25, RNA in situ); (TS24, RNA in situ)
- Unc5cl: (TS21, RNA in situ)
- Upk1b: (TS25, RNA in situ)
- Upk3a: (TS21, RNA in situ); (TS25, RNA in situ); 1 more
- Upk3bl: (TS23, RNA in situ)
- Uri1: (TS23, immunohistochemistry) PMID:9878255
- Usf1: (TS23, RNA in situ)
- Usp39 (ubiquitin specific peptidase 39): (TS20, RNA in situ)
- Usp9x: (TS21, RNA in situ)
- Vangl2: (TS28, RT-PCR) PMID:23996638
- Vcan: (TS20, RNA in situ)
- Vgll3: (TS21, RNA in situ)
- Vip: (TS21, RNA in situ)
- Wdr77: (TS25, RNA in situ)
- Wif1: (TS21, RNA in situ); (TS28, RNA in situ); 3 more
- Wnt1 (WNT family member 1): (TS25, RNA in situ)
- Wnt10a (WNT family member 10A): (TS25, RNA in situ); (TS28, RNA in situ)
- Wnt10b: (TS25, RNA in situ); (TS28, RNA in situ); 2 more
- Wnt11: (TS25, RNA in situ)
- Wnt2: (TS25, RNA in situ); (TS28, RNA in situ)
- Wnt2b: (TS25, RNA in situ); (TS28, RNA in situ)
- Wnt3a: (TS25, RNA in situ)
- Wnt4 (WNT family member 4): (TS28, RNA in situ); (TS25, RNA in situ)
- Wnt5a: (TS21, RNA in situ); (TS25, RNA in situ)
- Wnt5b: (TS28, RNA in situ); (TS25, RNA in situ)
- Wnt6: (TS25, RNA in situ); (TS28, RNA in situ)
- Wnt7a: (TS25, RNA in situ)
- Wnt7b: (TS28, RNA in situ); (TS20, RNA in situ)
- Wnt9a: (TS28, RNA in situ)
- Wnt9b (WNT family member 9B): (TS25, RNA in situ); (TS28, RNA in situ); 1 more
- Wt1: (TS25, RNA in situ)
- Xist: (TS20, RNA in situ)
- Ywhab (tyrosine 3-monooxygenase/tryptophan 5-monooxygenase activation protein, beta polypeptide): (TS20, RNA in situ)
- Zeb2 (zinc finger E-box binding homeobox 2): (TS25, RNA in situ); (TS21, RNA in situ)
- Zfp462: (TS28, RT-PCR) PMID:17353115
- Zfp623: (TS20, RNA in situ)

Identifier: EMAPA:17968
Parent terms: part of reproductive system
Child terms with annotated genes: genital tubercle of male (311); mesorchium (10); testis (6597); ductus deferens (967); penis (367); efferent duct of seminal vesicle (7); appendix epididymis (3); ejaculatory duct (95); seminal vesicle (492); male accessory gland (1256); epididymis (1782); male associated reproductive structure (2202); mesonephros of male (436); scrotal fold (3); scrotal swelling (26); male external genitalia (637); ampullary gland (12); degenerating paramesonephric duct of male (1); nephric duct of male (291); paramesonephric duct of male (187); nerve of male reproductive system (3); male reproductive system epithelium (373); male reproductive system mesenchyme (381); male reproductive gland or organ (6849)
